# samples

Organism: Homo sapiens
Source: Harmonizome dataset GeneRIF Biological Term Annotations
Set type: biological term
Association: gene-biological term associations from literature-supported statements describing functions of genes
Measurement: association by literature curation

Genes (1175):
A1BG ABCA13 ABCA2 ABCA3 ABCB1 ABCB6 ABCC1 ABCG2 ABL1 ABO ACADS ACADVL ACE ACHE ACKR3 ACO1 ACTB ACTN3 ADAMTS4 ADAMTS9 ADCYAP1 ADCYAP1R1 ADH1B ADIPOQ ADK
ADNP ADNP2 ADRB2 AFP AGT AGTR1 AHCY AHSG AKAP12 AKR1B10 AKT1 AKT2 AKT3 ALAS1 ALB ALCAM ALDH1A1 ALG2 ALK ALOX15 AMBP ANG ANGPTL3 ANPEP ANXA2
ANXA7 AP1M2 APC APLN APOA5 APOE APP AQP1 AQP3 AQP4 AQP7 AR ARHGAP45 ARHGEF3 ARID1A ARMS2 ASCL1 ASPM ATF3 ATF4 ATG16L1 ATM ATP5F1B ATP6AP2 ATRX
AURKA AURKB AXIN2 AXL B2M B3GNT5 B4GALNT1 B4GALNT2 BAD BAGE BAX BCAN BCHE BCL11B BCL2 BCL2L1 BCL2L14 BCL6 BCR BDNF BIRC5 BIRC7 BLACE BLNK BMAL1
BMF BMI1 BMP15 BMP2 BMP4 BMP5 BMP6 BRAF BRCA1 BRMS1 BSG BTK C1QA C1QBP C3 C4A C9orf72 CA12 CA3 CA9 CACNB4 CALB2 CALCA CALHM1 CAPN1
CARD11 CASP14 CASP3 CASP8 CAT CAV1 CBL CBR3 CCDC88B CCKAR CCKBR CCL2 CCL20 CCL21 CCL5 CCN1 CCN2 CCN5 CCND1 CCNE1 CCNI CCR2 CCR5 CD209 CD24
CD274 CD276 CD28 CD40 CD44 CD48 CD59 CDA CDC25C CDC42 CDH1 CDH13 CDH3 CDK4 CDK6 CDK8 CDKN1A CDKN1B CDKN2A CDKN2B CDNF CDO1 CDSN CEACAM5 CEACAM6
CEACAM8 CEBPA CEBPB CFH CFTR CGA CHAF1A CHAF1B CHEK1 CHI3L1 CHKA CHMP2B CHRM1 CHRM2 CHRNA3 CHRNA5 CHRNB4 CHUK CKAP2 CKS1B CLCN3 CLCN5 CLDN1 CLDN2 CLDN3
CLDN5 CLDN7 CLU CNR1 CNR2 COL18A1 COL1A1 COL6A4P1 COL8A2 COMT CPT2 CRABP1 CRABP2 CRCP CREB1 CREB3 CRHR1 CRKL CRP CRYAB CSF1R CSH1 CST3 CTAG1B CTBP2
CTLA4 CTNNB1 CTSB CTSL CTSS CUL4A CX3CL1 CX3CR1 CXADR CXCL12 CXCL16 CXCL8 CXCR4 CXCR6 CYFIP2 CYP19A1 CYP21A2 CYP24A1 CYP26B1 CYP2B6 CYP2C19 CYP2C9 CYP2D6 CYP2R1 CYP3A4
CYP3A5 DAB1 DAO DAZAP2 DBN1 DCK DDX1 DDX18 DDX3Y DEF6 DEFA3 DEFB1 DEFB4A DEL22Q11.2 DFFB DHFR DHX9 DICER1 DIO1 DIO2 DIRAS3 DKK3 DLC1 DLEC1 DLG1
DLK1 DLL1 DMP1 DMPK DNM1 DNM3 DNMT1 DNMT3A DNMT3B DOK1 DPYD DRD1 DRD4 DRD5 DROSHA DSPP DTNBP1 DUSP1 DUSP5 DYNLRB2 E2F1 EDN1 EDNRA EDNRB EEF1A1
EEF1A2 EFEMP2 EFNA1 EGFR EGR1 EGR3 EIF2S1 EIF4E EIF5A2 ELANE ELAVL1 ELF4 ELOVL6 EML4 ENO1 ENO2 ENTPD5 EPAS1 EPC1 EPCAM EPHA2 EPHB4 EPO EPOR EPS8
ERBB2 ERBB3 ERBB4 ERCC1 ERCC2 ERCC5 ERG ERVW-1 ERVW-2 ESR1 ESR2 ESRP1 ETFA ETFB ETFDH ETM2 ETS2 ETV1 ETV4 EWSR1 EXO1 EXT1 EZH2 EZR F2
F3 F8 F9 FANCD2 FAS FASN FBXL21P FBXW7 FCGRT FEZ1 FGA FGB FGF2 FGFR2 FGFR3 FGG FHIT FHL1 FHL5 FHOD1 FKBP6 FLG FLI1 FLT1 FLT3
FLT4 FMR1 FN1 FOSL1 FOXC1 FOXC2 FOXF1 FOXM1 FOXO1 FOXP1 FOXP3 FPR2 FSCN1 FTO FUS FUT3 FUT6 FZD1 G6PD GABBR1 GAD1 GADD45A GAL GALNT11 GALNT2
GALNT6 GAPDH GAS5 GAS6 GATA3 GATA4 GBA1 GBA2 GC GCKR GCLM GDF5 GDF9 GDI2 GDNF GFAP GFRA1 GH1 GHRL GJA1 GJB1 GJB2 GJB6 GLIPR1 GLRX3
GLUL GLYAT GNAS GNB3 GNL3 GNRHR GPC3 GPR19 GPR55 GPR87 GPX1 GPX3 GRHL2 GRIA1 GRIK1 GSK3B GSN GSTA1 GSTM1 GSTP1 GSTT1 H19 H2AX HACE1 HBB
HDAC1 HDAC2 HDAC3 HDGF HFE HGF HIF1A HLA-A HLA-B HLA-DPB1 HLA-DRB1 HLA-G HMGA1 HMGB1 HMMR HNF1A HNF4A HNRNPA1 HOPX HORMAD2 HOXA9 HOXB5 HOXC13 HOXD1 HP
HPRT1 HPSE HRAS HSD11B1 HSP90AA1 HSP90AB1 HSPA4 HSPA5 HSPB1 HTR1A HTR1B HTR2A HTRA1 HTT ICAM1 ID1 ID3 ID4 IDE IDH1 IDH2 IDO1 IFNA1 IFNG IFNGR1
IFNL3 IGAD1 IGF1 IGF1R IGF2 IGFBP1 IGK IL10 IL11 IL13 IL13RA2 IL15 IL17A IL1A IL1B IL1R1 IL1R2 IL21 IL21R IL22 IL25 IL2RG IL31 IL32 IL33
IL36B IL5 IL6 IL6R IL6ST IL7R INHA INHBA INHBB INSR IRF4 IRS1 ITGA1 ITGA4 ITGAM ITGAV ITGB1 ITGB3 ITPA JAK1 JAK2 JAK3 JUNB KAT5 KAT8
KCNA3 KCNJ5 KCNN4 KCNQ1 KCTD8 KDR KDSR KEAP1 KIAA1549 KIR2DS5 KIT KLF1 KLF11 KLF17 KLF6 KLK11 KLK3 KLK5 KLK6 KLK7 KMT2A KMT2C KMT2D KMT5A KPNA2
KRAS KRIT1 KRT17 KRT2 KRT9 KYAT1 L1RE1 L1TD1 LAMP2 LAMP3 LASP1 LCN2 LCP1 LCT LEFTY2 LEMD1 LEO1 LEP LEPR LGALS1 LGALS3 LGALS9 LHCGR LHX8 LILRA4
LIPH LMNA LORICRIN LOX LOXL1 LOXL4 LPL LRCH1 LRP1 LRP8 LRRC3B LRRK2 LTBP1 LTBP2 LTBR LTO1 LYPD3 LZTS1 MACROH2A1 MAGEC1 MAL MAL2 MAOA MAP2K1 MAP3K8
MAPK1 MAPK3 MAPK8 MAPKAPK3 MAPT MBL2 MBNL3 MBOAT4 MDK MDM2 MECOM MECP2 MED19 MEF2A MEF2C MET MFGE8 MGMT MICA MIR1-1 MIR1-2 MIR10B MIR1258 MIR125A MIR126
MIR130B MIR133B MIR137 MIR139 MIR146A MIR149 MIR150 MIR155 MIR15A MIR16-1 MIR17 MIR181B1 MIR182 MIR186 MIR192 MIR196A1 MIR196A2 MIR196B MIR19A MIR19B1 MIR200B MIR200C MIR203A MIR21 MIR210
MIR211 MIR22 MIR222 MIR23B MIR26B MIR29A MIR30A MIR335 MIR34A MIR34B MIR34C MIR3651 MIR375 MIR378A MIR421 MIR494 MIR497 MIR663A MIR708 MIR99A MIRLET7I MKI67 MLH1 MME MMP1
MMP12 MMP13 MMP14 MMP2 MMP21 MMP3 MMP7 MMP8 MMP9 MPO MSH2 MSLN MSN MT-ATP6 MT-CO2 MT-ND4 MT-ND5 MTDH MTHFD1 MTHFR MTOR MTSS1 MUC1 MUC13 MUC16
MUC4 MVP MYB MYC MYCN MYH11 MYH9 MYOC MYOG NAA10 NACC1 NAIP NANOG NAT2 NAV3 NCOR1 NCOR2 NDRG1 NDUFV2 NDUFV3 NF1 NFASC NFATC1 NFE2L2 NFKB1
NGF NID1 NID2 NKX2-5 NKX6-1 NLGN4Y NME1 NMU NOD2 NOS1 NOS1AP NOS2 NOS3 NOTCH1 NOTCH3 NPM1 NPPA NPPB NPRL2 NPTX2 NPY NR1H4 NR1I2 NR4A2 NR4A3
NR5A1 NRAS NRDC NRG1 NRGN NT5E NTF3 NTF4 NTN1 NTRK1 NTRK2 NTRK3 NUCB2 NXPH1 OGT OLIG2 ORM1 ORM2 OSBP2 OSBPL7 OXTR P2RX7 PADI4 PAGR1 PANX1
PARK16 PAX2 PAX3 PAX5 PAX7 PAX8 PCA3 PCNA PDCD1 PDCD1LG2 PDCD4 PDGFB PDGFRA PDGFRB PDP1 PECAM1 PEG10 PEMT PER2 PGR PHACTR1 PHIP PHLPP1 PHPT1 PHRF1
PIAS1 PIAS4 PICALM PIK3CA PIK3CG PKD1 PKNOX1 PLAT PLAUR PLK1 PLTP PLXND1 PML PMP22 PMS2 PODXL POLB POLG POLR2F PON1 POSTN POU4F1 POU5F1 PPM1F PPP1R13B
PPP1R1B PPP2R1B PPP2R2B PRDX3 PRDX4 PRKCB PRKCD PRNP PROK1 PROM1 PROM2 PROX1 PROZ PRSS8 PSAP PSMB9 PTBP1 PTCH1 PTEN PTGDS PTGER3 PTGER4 PTGES3 PTGFR PTGS1
PTGS2 PTH PTHLH PTK2 PTN PTOV1 PTP4A3 PTPN11 PTPN22 PTPRB PTPRJ PTTG1 PTX3 PXN PYCARD RABL2A RABL2B RALA RANBP2 RAP1GAP RAPGEF3 RAPH1 RARB RASSF1 RB1
RBBP9 RBL2 RBM39 RECK RELA RELN REN RET RGS16 RGS4 RGSL1 RHBDD2 RHCE RHD RHO RHOA RHOH RIGI ROCK2 RP1L1 RPL39L RPRM RPS27 RPS4Y1 RPSA
RTN4 RUNX1 RUNX1T1 RUNX3 RXFP1 RXRA RXRG RYR1 S100A4 S100B S1PR3 SAA1 SAT2 SCARA3 SCGB2A2 SCN3A SCN5A SCN8A SDC1 SDC2 SELE SELL SELP SEMA3A SEMA3B
SEMA4D SEMA7A SERPINA1 SERPINA10 SERPINA3 SERPINB13 SERPINB2 SERPINE1 SERPING1 SET SETD2 SFN SFRP1 SFRP2 SFRP4 SFRP5 SFTPC SGCA SGK1 SH3GLB1 SHBG SHC1 SHH SHMT1 SIGLEC8
SIM1 SIRT1 SKP2 SLC11A1 SLC16A1 SLC16A4 SLC18A3 SLC25A4 SLC26A1 SLC29A3 SLC2A1 SLC2A3 SLC2A4 SLC2A9 SLC34A2 SLC37A4 SLC38A1 SLC45A3 SLC6A4 SLC7A11 SMAD1 SMAD2 SMAD4 SMPD1 SMYD2
SNAI2 SNAP23 SNAP25 SNCA SNCB SNW1 SNX29 SOAT2 SOCS3 SOD1 SOD2 SOX1 SOX17 SOX2 SOX4 SOX7 SOX9 SPARC SPART SPATA19 SPDEF SPINK5 SPP1 SPRR3 SPRY2
SPTLC1 SRA1 SREBF1 SST SSTR1 SSTR2 SSTR3 SSTR4 SSTR5 ST6GALNAC1 STAT3 STAT5A STEAP1 STK11 STK26 STMN1 STOM STX1A SULF1 SULT1A3 SUOX SURF1 TAAR6 TAC1 TACC3
TAP2 TBL2 TBX1 TBX3 TCEAL1 TCF4 TCF7L1 TCF7L2 TCL1A TERC TERT TET2 TEX101 TF TFDP1 TFDP3 TFPI TFPI2 TGFA TGFB1 TGFB2 TGFB3 TGFBR3 TGM2 TH
THBS1 THEMIS2 THPO THRB THY1 TIMP1 TIMP2 TIMP3 TIPE2 TIPRL TLR2 TLR3 TLR4 TLR9 TLX3 TMEM97 TMPRSS2 TNF TNFRSF10A TNFRSF10B TNFRSF17 TNFRSF1A TNFRSF1B TNFRSF6B TNFRSF8
TNFSF10 TNNI3 TOMM40 TOP1 TP53 TP53BP2 TP63 TP73 TPD52 TPH1 TPI1 TPMT TRB TREM2 TRIB1 TRIB2 TRIB3 TRPC6 TRRAP TSC2 TSLP TSPY1 TTR TTYH2 TUBA1B
TUBA4A TXNIP TYMP TYR UCMA UEVLD UGT1A1 UGT1A4 UGT1A6 UGT1A9 UHMK1 UMOD UNC5B USP18 USP26 USP5 USP9X UTRN VAMP1 VARS1 VASP VEGFA VEGFC VGLL3 VHL
VIM VIPR2 VKORC1 VSIG4 VWF WFDC2 WNT2 WNT3 WNT4 WT1 WWC1 WWOX XIST XPC XRCC1 YBX3 YWHAB YY1 ZAP70 ZDHHC8 ZFHX3 ZFP36 ZMAT4 ZMYND10 ZNF804A
